Organism: Homo sapiens
Source: Enrichr library DisGeNET
Set type: genes associated with a disease
Resource: https://www.disgenet.org

Genes (43):
- AARS1 (alanyl-tRNA synthetase 1)
- AARS2 (alanyl-tRNA synthetase 2, mitochondrial)
- AFP (alpha fetoprotein)
- AGPAT2 (1-acylglycerol-3-phosphate O-acyltransferase 2)
- ALB (albumin)
- ALDH18A1 (aldehyde dehydrogenase 18 family member A1)
- AMACR (alpha-methylacyl-CoA racemase)
- APTX (aprataxin)
- ARL6IP1 (ARL6 interacting reticulophagy regulator 1)
- ATP7A (ATPase copper transporting alpha)
- BSCL2 (BSCL2 lipid droplet biogenesis associated, seipin)
- CHCHD10 (coiled-coil-helix-coiled-coil-helix domain containing 10)
- CTDP1 (CTD phosphatase 1)
- DNAJB2 (DnaJ heat shock protein family (Hsp40) member B2)
- EBF2 (EBF transcription factor 2)
- HINT1 (histidine triad nucleotide binding protein 1)
- HMBS (hydroxymethylbilane synthase)
- HSPB1 (heat shock protein family B (small) member 1)
- HSPB2 (heat shock protein family B (small) member 2)
- HSPB3 (heat shock protein family B (small) member 3)
- HSPB8 (heat shock protein family B (small) member 8)
- IGFALS (insulin like growth factor binding protein acid labile subunit)
- KIF1B (kinesin family member 1B)
- MAD2L1BP (MAD2L1 binding protein)
- MFN2 (mitofusin 2)
- MPZ (myelin protein zero)
- MYH14 (myosin heavy chain 14)
- POLG (DNA polymerase gamma, catalytic subunit)
- RAB7A (RAB7A, member RAS oncogene family)
- RAB7B (RAB7B, member RAS oncogene family)
- SCP2 (sterol carrier protein 2)
- SETX (senataxin)
- SIGMAR1 (sigma receptor chaperone 1)
- SLC12A6 (solute carrier family 12 member 6)
- SOD1 (superoxide dismutase 1)
- SPG11 (SPG11 vesicle trafficking associated, spatacsin)
- SPG36 (spastic paraplegia 36 (autosomal dominant))
- SYT2 (synaptotagmin 2)
- TFG (trafficking from ER to golgi regulator)
- TRPV4 (transient receptor potential cation channel subfamily V member 4)
- TWNK (twinkle mtDNA helicase)
- VCP (valosin containing protein)
- WARS1 (tryptophanyl-tRNA synthetase 1)

Set: Peripheral motor neuropathy
